Disease: amyotrophic lateral sclerosis type 23
Species: Rattus norvegicus
Database: Rat Genome Database disease ontology annotations
Description: An amyotrophic lateral sclerosis that has material basis in heterozygous mutation in the ANXA11 gene on chromosome 10q22.
Identifier: DOID:0080225
Synonyms: ALS23; amyotrophic lateral sclerosis 23
Parent terms: is a amyotrophic lateral sclerosis
Evidence codes: ISO sequence orthology; ISS sequence or structural similarity

Genes annotated directly (1):
- Anxa11 (annexin A11): ISO from OMIM; ISO from ClinVar PMID:16199547; ISS from MouseDO
